GO term: polyol transmembrane transport
Species: Saccharomyces cerevisiae S288C
Database: Gene Ontology annotations
Description: The directed movement of polyols, any polyhydric alcohol, across a membrane.
Identifier: GO:0015791
Parent terms: is a organic hydroxy compound transport; is a transmembrane transport
Child terms with annotated genes: glycerol transmembrane transport (5); sorbitol transmembrane transport (4); mannitol transmembrane transport (4); xylitol transmembrane transport (2); myo-inositol import across plasma membrane (4)
Aspect: biological process
Evidence codes: IEA electronic annotation; IMP mutant phenotype

Genes annotated directly (4):
- FPS1 (Fps1p): involved in, IMP PMID:23475614
- ITR2 (myo-inositol transporter ITR2): involved in, IEA
- CIN10 (Cin10p): involved in, IEA
- ITR1 (myo-inositol transporter ITR1): involved in, IEA

Further genes annotated to more specific terms (10):
- AQY3 (Aqy3p)
- GUP1 (O-acyltransferase)
- GUP2 (putative O-acyltransferase)
- HXT11 (hexose transporter HXT11)
- HXT13 (hexose transporter HXT13)
- HXT15 (hexose transporter HXT15)
- HXT16 (hexose transporter HXT16)
- HXT17 (hexose transporter HXT17)
- STL1 (glucose-inactivated glycerol proton symporter STL1)
- YFL040W (uncharacterized protein)
